# positive regulation of embryonic development (GO:0040019)

Organism: Danio rerio
Source: FishEnrichr library GO Biological Process GeneRIF Predicted zscore
Set type: genes predicted for the term from their co-expression with genes already linked to it

Genes (120):
lpar2b, asz1, bmp2b, dhx16, sae1, uhrf1, nipblb, ninl, dkc1, foxh1, snu13b, porcnl, cxcr4a, dtl, cdt1, esco2, ezh2, szl, hdac1, smarca4a, tbp, ctnnb2, anln, nolc1, chd8,
asb11, snai1a, irag2, cdc25b, elovl7b, pcna, her7, slc43a1a, ruvbl1, ccnd1, ctcf, desi2, ncaph, sall4, gna13b, tor1, sp5l, galnt3, kri1, gdf9, mapk14a, atp2b1a, avd, mych, dvl2,
ruvbl2, sox3, tdgf1, ryk, tjp3, ncapd2, aurka, cdk9, brd2a, sox19b, ttk, rap1aa, tp53, id1, cdkn1bb, ddx39ab, pou5f3, eif4ebp3l, ssrp1a, aspm, leo1, elavl2, ofd1, piwil2, pak4,
sox11b, arf5, lbr, cenpw, chd7, foxi1, plrg1, larp7, hcfc1a, axin1, stm, pnrc2, nucleolin, fbl, cdk2, apela, cnot8, etv4, epb41l5, unga, smad5, prmt6, ddx27, ror2, elavl1a,
pip5k1aa, vgll4l, ctbp1, nusap1, sox19a, tbx16, dnd1, vox, ccne1, racgap1, gdf3, rac1a, slc16a3b, snw1, rarab, prmt5, her5, cfdp1, vrtn, pias4a
